TCEA3-19796622
Mus musculus, Enrichr library ESCAPE

Study: PMID:19796622
Set type: gene sets from embryonic stem cell studies: binding targets, perturbation responses, interactions and screen hits
Resource: http://www.maayanlab.net/ESCAPE/

Up-regulated or higher (468):
1700003G18Rik, 1700013G24Rik, 1700014B07Rik, 1700016A09Rik, 1700016P03Rik, 1700017J07Rik, 1700046C09Rik, 1700060C20Rik, 1700108F19Rik, 1700109H08Rik, 1700110K17Rik, 1810012K08Rik, 2310031A07Rik, 2310065F04Rik, 2310068J16Rik, 2810459M11Rik, 2810474C18Rik, 3732407C23Rik, 4633402D09Rik, 4732416N19Rik, 4732471J01Rik, 4833414E09Rik, 4833419E13Rik, 4833422M21Rik, 4930439D14Rik,
4930447I22Rik, 4930465K10Rik, 4930515I15, 4930533B18Rik, 4930535I16Rik, 4930592C13Rik, 4933421O10Rik, 5330434G04Rik, 5730416O20RIK, 5930403L14Rik, 6430562O15Rik, 8430425A16Rik, 9030201C23Rik, 9330132A10Rik, 9430085M18Rik, 9530059O14Rik, 9930038K12RIK, A130078K24Rik, A230006K03Rik, A330075M08Rik, A630010A05Rik, A630089N07Rik, A730075L09Rik, A730094L24Rik, A930006K02Rik,
ABP1, Ackr2, Ackr4, Acox2, Acp7, Acta1, Actl10, Adam11, Adamts10, Adgrg5, Adh6a, Adipoq, Adm2, Adra2b, Aebp2, Afg2b, AI506816, AI597468, Akap3, Akr1c18, Alox15, Amer2, Anks1b, Anp32-ps, Apob, Arrdc5,
Art4, Ascl2, Asprv1, Atp1a4, AU021092, AW011956, AY036118, B230206L02Rik, B330016D10Rik, B3gnt3, B430319G15Rik, B830004H01Rik, Batf2, Bbof1, BC002230, BC019510, BC020535, BC048679, BC049352, BC106175, Bhlhe41, Boc, Bola1, Brsk1, C1ql1,
C1qtnf9, C86695, C87161, Ca8, Cacng4, Cacng8, Calhm2, Capn15, Ccdc73, Ccdc89, Ccer1, Ccl20, Ccnk, Cd22, Cd59b, Cdan1, Cdk15, Cdk17, Cdk5r2, Cdrt4, Cdx2, Cfap410, Cfap61, Chl1, Cnpy1,
Col13a1, Col5a2, Comtd1, Cpvl, Crabp2, Crebrf, Crispld1, Crygb, Csmd2, Cst13, Csta2, Gip, Ctdspl2, Cubn, Cxcl10, Cxcl3, Cyp1a2, Cyp2c70, Cyp2t4, Cyp4f14, Cytl1, D130079A08Rik, D1Ertd75e, D230022J07Rik, D330004O07Rik,
D330050I16Rik, Defb30, Defb42, Dgkz, Dkk1, Dleu7, Dlg2, Dlgap1, Dlgap2, Dlgap3, Dlx1as, Dnah17, Dnai7, Dnajc11, Dpy19l1, Dram1, Dsc2, Dsg1b, E130006D01Rik, E130116L18Rik, EG665871, Eid3, Elavl3, Emx2, Ephx3,
Ern2, Esrrb, Evx1os, Exph5, Fam170b, Fam184b, Fam217a, Fbxl19, Fbxl2, Fbxo43, Fbxw13, Fcmr, Fgf8, Foxa2, Foxd4, Frk, Frmd4b, Fut9, Fxyd4, Fzd5, Galntl5, Gca, Gcm2, Gcnt3, GDAP4,
Ggt5, Gjb1, Gjb5, Gjd2, Glra2, GM1338, Gm16853, Gm4840, Gm4990, Gm5124, Gm5919, Gm7292, Gm9725, Gpc2, Gpr142, Gpr17, Gpr20, Grid2, Gtf3c1, H1f3, H2bc18, H3c13, Havcr1, Hbb-bh1, Hectd2,
Hey2, Hinfp, Hoxa2, Hrc, Icmt, Ighm, Igkv1-132, Il17b, Il34, Iqank1, Irs1, Itih3, Jph4, Kbtbd13, Kcnab3, Kcnq1ot1, Kctd8, Kif13b, Kis2, Klhdc7a, Klhl3, Klhl30, Klhl9, Klk5, Klra20,
Kremen2, Krt73, Krt79, Krtap6-5, Lax1, Lbhd2, Lcat, Lcn8, Lcp2, Ldlrad2, Ldlrad4, Lexis1, Lfng, Lgals12, Lgi4, Lhfpl5, Lhx9, LOC628205, Lonrf1, Lrrc4, Lrriq1, Lrrn3, Macrod2, Magea9, Man2c1os,
Manea, Map1b, Mbnl3, Mc2r, Mcc, Mcoln3, Meox1, Mesp1, Mfap3l, Mfsd12, Mindy4, Mob3c, Mogat2, Ms4a14, Mtag2, Myef2, Myl2, Myl7, Myot, Myrf, Mysm1, Nbeal1, Ndufa3, Nherf4, Nhs,
Nkx2-4, Nlrp4e, Nlrp9b, Nog, Nova1, Npc1l1, Nr1h4, Nucleolin, Oas1d, Oas1h, Obox6, Odad4, Omt2b, Oog4, Opn4, Oprl1, Or12k8, Or14a260, Or1n1, Or52e2, Or6b13, Or6d12, Osm, Pabpn1l, Panct2,
Pard6b, Parpbp, Pax2, Pcdha6, Pcp4l1, Pde4d, Pdgfc, Peli2, Phkg1, Piwil1, Piwil4, Pla2g4e, Plb1, Plcd4, Plekhs1, Plxdc2, Pmch, Pof1b, Pofut4, Pou4f3, Ppp1r1b, Pramel7, Prdm10, Prdm16, Prnd,
Prom1, Prr19, Prrc2a, Prrg4, Prrt4, Prss29, Prss47, Prune2, Ralgapa2, Rapgef4, Ren2, Rgs1, Rln3, Rpe65, Rsph4a, Cabp1, S100g, Sall4, Samd5, Scg3, Scn2b, Scn3a, Sema6c, Sephs1, Serpinb10, Sertm1,
Sgo2b, Sh2d1a, Sh2d4b, Shank2, She, Shisa3, Sik2, Slc13a4, Slc15a1, Slc15a2, Slc1a1, Slc26a9, Slc29a3, Slc35f4, Slc51a, Slc60a2-ps1, Slco6b1, Smim30, Smim45, Sncg, Snord15a, Sox7, Spaca6, Speer9-ps1, Spint5,
Sprn, Ssxb13, St8sia2, Stk32a, Stmn4, Stra6l, Stxbp5l, Syne1, Sypl2, Syt14, Syt4, Taf1, Taf15, Tagap1, Tasor, Tbx20, Tcerg1l, TCRA-V8, Tead1, Terc, Tfec, Tinagl1, Tlr5, Tmc5, Tmem229a,
Tmem245, Tmem35a, Tmprss5, Tmtc3, Tnfaip6, Tnfaip8l2, Tnfaip8l3, Tril, Trim16, Trim29, Trp73, Ttpa, Tulp4, Txndc17, Tzmp1, Ube2k, Ube2u, Unkl, Upf2, Ushbp1, Usp17la, Usp43, Vps37d, Vtcn1, Vwa1,
Vwa5b1, Wbp2nl, Zbtb33, Zbtb38, Zdhhc15, Zfp146, Zfp334, Zfp493, Zfp520-ps, Zfp597, Zfp691, Zfp781a, Zfp865, Zfp944, Zfp951, Zp2

Down-regulated or lower (972):
4933440M02Rik, Slc5a2, Or2y12, EG666435, 4930447J18Rik, Ankub1, Ccl7, Tg, Tac2, Flg, Fam219aos, Vmn1r185, TMEM28, GM8076, AF251705, Gm5118, Or8k1, A330023F24Rik, 1700001F09Rik, Bmp10, Fcho1, Ighv3-5, 4930428D20Rik, Add2, Pou6f2,
C230088H06Rik, Gbp5, Slc12a2, GM5328, Pcdha2, 6430571L13Rik, 4932429P19Rik, Pax3, Or10p22, 4930412F09Rik, Vmn1r-ps103, Aadacl2, C81431, GM1315, Or8k17, Runx2, Scarletltr, BC050777, Tmc4, Nme2, 5330430C04Rik, GM787, 4930444P10Rik, A430048G15Rik, Or7a41,
Slc6a12, Gsap, 4930402C01Rik, Dqx1, Slc35a2, Ighv1-69, Ifna9, Hoxd11, 4932435O22Rik, Casp4, Or51f1d, D030051J21Rik, Ubxn10, Cldn25, F730021E23Rik, Asic2, Or2r3, D130007H15RIK, Or13d1, Dct, 4930546C10Rik, Potefam3e, GM398, 5033406O09Rik, Zfhx2os,
C1qa, GM1358, DBPHT1, Uox, Igkv1-135, Nxpe2, C87499, Moxd2, Mbd5, Gpr6, Pitx3, 4930458A03Rik, Tcp10a, Ovol3, 4931432E15Rik, Slc34a2, 5730437C11Rik, 4930532M18Rik, Acss3, Cacna2d2, S100a7l2, Catsperb, Pcdhgb7, Ccdc9b, Magix,
Vmn1r201, Or3a10, 4930581F22Rik, C3ar1, 9530020I12Rik, Myh11, Mical2, Or51a24, Gm9970, Psg19, Ang4, GM1713, Lrrc4b, Tex35, Tmt1a3, B930095M22Rik, Lpo, Asphd1, Or6b1, Zdhhc19, Adamts18, Akr1c19, C330022C24Rik, Eomes, Cyp2d26,
GM1246, Kcnq3, Crygc, Or2v1, Cdhr2, A830036E02Rik, LOC677600, Rit2, 1700006J14Rik, Ybx2, Nr5a1, Fbxl16, Arhgap33, Pnliprp2, Slc6a17, 1700018A04Rik, Lrmda, Rnase13, Or2ak5, Or5d38, Or5w20, Stxbp3-ps, D430001F17Rik, Cd4, Lingo4,
2810403G07Rik, Barhl1, Csprs, C230012O17Rik, Fcrlb, Or8k35, Trim9, Tdpoz1, 4930432E11Rik, Cyp2c29, Or2t49, LOC665276, 4931402H11Rik, C1ql3, Tbata, G6pc1, 5830426C09Rik, Pear1, Or8g34, Pcdha8, EG625670, Cpa5, Sprr2g, Sycn, Git2,
Spink7, 1700041G16Rik, Rtl5, Rpl10a-ps2, Xcr1, Nr4a3, Tbc1d30, Fev, Or5p51, Slc17a7, Zmiz1os1, 4833438C02Rik, Or4c11c, Galnt5, Frrs1l, Gzmd, Vipr1, Hpd, Chrna5, C81452, 4930458D05Rik, Sh2d2a, Itgb3, Defb26, Carmil2,
Cd44, Gng4, Hoxb5os, Rasal3, LOC629091, Foxc2, Hoxaas3, Taar7f, Frs3, D830016O14Rik, 1810012K16Rik, Gpr161, A530065N20Rik, Dux, Proz, Ngp, Speer4c1, Sema3g, Nms, Speer5-ps1, 2610028H24Rik, Drc11l, Prm2, Pkhd1, Or8d6,
4930542C21Rik, Retnlg, Tpsg1, Or52r1, Defa-rs10, Gm831, D830030K20Rik, Nrip2, Or4c105, Or52n2c, BC049987, Or9s14, Saxo4, Dlx6, 1700110I01Rik, Nav3, Cdh12, Adam6b, 2900026A02Rik, 1700003I16Rik, Defa-rs2, D630044L22Rik, Fscn3, 4930422C21Rik, Ppara,
Hmx3, Lalba, D830013H23Rik, Ppargc1a, Flt3l, 4930524O05Rik, Cldn20, Pcdhga9, Pdzrn4, Trav7-4, Fpr2, Marf1, Igkv3-10, Aspdh, Hs3st3a1, Catsperg1, Pou4f2, D4Ertd804e, Sult1c2, 4930568B11Rik, D930007N19Rik, Ank1, 9330159N05Rik, A430090L17Rik, Tmem247,
Muc6, Zfp458, Ms4a20, 4930578N18Rik, Gimap7, Dio1, A730006G06Rik, D2Ertd168e, Eln, Ca9, Lhfpl2, Ccdc198, Or1m1, Gm4166, Mdfic2, Gabra5, Or2o1, N28178, Pisd-ps2, LOC552880, Nrxn3, 7630403G23Rik, C130063K03Rik, Cntn1, Cux2,
Guca1b, Or2y1g, Scgb3a2, EG629441, Or8g32, Gm10549, Cyp3a11, Plaat5, Or5d40, Trim72, Platr28, Obp2a, 5430402P08Rik, Wnt4, Or12e8, Spmip7, Itpr3os, A630075K04Rik, Vmn2r43, Or5p69, Scube2, Klrb1b, Cmklr1, Snx29, Pcdhgb2,
Vmn1r237, Or10g3, Iqsec3, Samd11, Bdkrb1, Ccdc34os, Obox1, Prl4a1, Prss38, Aldh8a1, D430040D24Rik, Phospho1, Klk7, Phxr5, Gsdmc, Serpina1c, Angptl8, Htr1d, Pcdhgb6, LOC433944, Hba-x, Aldoart2, 9330162012Rik, Hif3a, LOC100040223,
Cstad, Igkv4-56, Sema6b, Rfx8, Krtap3-2, 9930035N15RIK, Igkv4-68, Hfe, Sult2a2, 8030494B02RIK, 4933436I20Rik, Luzp2, Cd209f, Rnase1, Or51af1, ABPA, Rdh16, 2810029C07Rik, Haao, 4930461L14Rik, Pramel52-ps, Prss33, 4930556I23Rik, A730041O05Rik, Or4a79,
Lipf, Etv3l, GM9338, Ifna13, Dynlt5, Spaca7, 4632427I20Rik, EG627902, Sprr4, Ssty2, Or4k77, Cd200l1, 4933421I07Rik, Or2y11, Ferd3l, D530014G21Rik, 4933411K16Rik, Smg6, Sprr2a1, Or2ag2b, Hoxaas2, EG640613, Armc12, Lrrc32, Gm16063,
Prl2c2, Garin5b, Serpina5, Igsf9b, C87129, Gm14092, Orly, Klk4, Ifna6, Gdf10, Klk1b21, Krt81, Trpc2, Kdm4d, Slc68a2, Leat1, Nrp2, 4933406F09Rik, 6720418B01Rik, Trarg1, Or4k15b, Zfand4, Stfa2l1, DUSP13, Gm13271,
Gm32819, Vmn1r219, 4931415C17Rik, Taar2, Or8b8, Gm5860, Neurl1a, Gm6419, Or7e165, Or8h8, Igkc, Cbln4, Il31ra, Ppfia2, Dmrtc1b, AI451617, Mogat1, Megf10, Zbtb7c, Igk-V8, Tph1, 2310016D03Rik, Slc4a9, Ifi47, Gm9975,
Bglap2, Bpi, Foxo6, GM6795, Colq, Snhg14, Cd209b, Or6c216, EG633089, 9930038B18Rik, Cnfn, Six3, Dcaf12l2, 4930555A03Rik, 4930533B01Rik, Ins1, Sez6l2, Pklr, Scn5a, Tmcc3, 1700063D05Rik, Vmn1r5, Gm839, 4933433F19Rik, EG665756,
1700093J21Rik, Kcne1, Unc93a, 4933409K07Rik, 4731417B20Rik, Or51k7, Pcdhb12, BC024386, Vmn1r23, Sprr2e, C130060C02Rik, 1700023G08Rik, 1700049E17Rik1, Apba1, AV226208, A730081D07Rik, A430010J10Rik, Dcst1, Gm5069, Gucy2c, Dntt, Tlm, Defb10, Ctnna2, Pde7b,
Dnm3os, 1700024B18Rik, Scn2a, 4930579K21, Gm5409, Or8g28, Sp2, Kcnc3, Ccdc182, Ces5a, Or4g16, Odf4, BC016201, Fut2, 1700019M22Rik, Irf7, Dusp23, A730045E13Rik, Zfp174, Krtap9-1, Lsmem1, Ccdc87, Cib4, Or51v14, Lhx6,
C79589, Sun5, Sstr2, Semp2l2b, Tdpoz3, Or51q1, Cracr2a, Or52a5, Plxna1, Krtap10-10, Dnm3, 4930421P05Rik, E330009E22RIK, Fbxw14, D4Ertd681e, Nr1h5, Kcnq1, Il36b, Or4x13, Tmem270, C630004L07Rik, Arsi, Cdh6, Or5m13b, 1700039O17Rik,
Gm38415, Obox3, Or1e22, Vmn1r24, Mpg, Chst1, Trpm3, Atrnl1, D1Ertd646e, S100b, Hspg2, Slc25a34, Plpp4, Tfap2b, Gm10488, BC051070, Or6c203, Or8g4, Rtn4r, Or6p1, Kirrel3, Or10ak11, TPT1P, Or2l13b, Apoc2,
9130024F11Rik, Dhx58, Pcdha3, Tssk1, Hoxd4, Gm14206, C8a, BC037032, Mucl3, Mc3r, Ehd2, Snord116, Nutm2, Spz1, Gpr139, C230057M02Rik, D9Ertd334e, Ms4a18, Trpv5, Eif4a-ps4, 1700018M17Rik, Oxsr1, 4931429L15Rik, Itih4, Trappc9,
Nalf1, Noct, Krt34, AB010352, Pcdh15, 4930563F08Rik, 8430426J06Rik, Arhgap31, Smpdl3a, LOC665918, 1700120K04Rik, Ugt2b38, Drd3, 1810034E14Rik, Apoa2, Vmn1r192, Itln1, Ift70a1, Vmn2r89, Trav3-4, Syce1l, Pcdhb21, Vmn2r63, 4930594M22Rik, Cyp3a41b,
Plcb2, Mkrn2os, 6430548M08Rik, Spag6, Chrm1, 1110036E04Rik, 4930515B02Rik, Vmn1r30, LOC546296, LOC386392, Dio3os, Or1e36-ps1, 5031438A03Rik, Echdc3, Cyp2a5, Pantr1, Scrt2, Spmip6, 1700125G22Rik, Prok1, Or6n2, E430016F16Rik, Or8b57, 1110002O04Rik, Angptl3,
Gm6521, Srst, Ifnl3, Zfp593os, EG619965, Sema4g, Airim, Trim15, Ebpl, Mmp28, Ppp1r26, Nhlh1, Tmem273, Ighv10-3, Vmn1r208, Acp4, Nr2f1os, Pira6, Ca7, Mtnr1b, 5031410I06Rik, 4933405D12Rik, Lman1l, Tmem89, Eif4e1b,
Kynu, 1700084P21Rik, Klk1b7-ps, Zfy2, Lcn10, Cryga, Vmn2r-ps105, Pate14, Dlx6os2, Ugt2b34, C730014E05Rik, GM1726, Gm16434, Lrit3, Or5m8, Chrne, 4930432B10Rik, 9230117E06Rik, Cmtm1, Lenep, Hsd17b2, Vmn1r222, Npvf, Krtap5-5, Ly6g6f,
Pcdhga12, Speer4d, Evx2, Snap25, Ly6g5b, Or51a8, Vmn1r148, Or52r1c, 1700064F23Rik, Gm14488, Gm4793, Nfix, 1200015M12Rik, Cmtm2b, Gm5627, 4930430O22Rik, Sofu1, Ptprtos, Cst11, Tmem178, Or4p23, Pappa, Tat, Cimip4, Scgb1b19,
Tex44, C78662, P2rx2, Als2cl, Or52b4, Fgf16, Tmc2, Foxl1, 6720467L15RIK, G430049J08Rik, Mroh4, 4930579M01Rik, 4930470H14Rik, Vmn1r33, Igkv3-9, Shisa6, Speer8-ps1, Dpp6, LOC433503, BC058420, Or52m2, 1700126G02Rik, LOC56304, Nctc1, Or4c120,
Actc1, W77162, LOC382131, Disc1, Klra3, Dock8, Dlk2, Ypel4, Kcnb1, Prp2, Igkv4-86, Tifa, Pappa2, Sh3rf2, Fut4-ps1, Cd19, D930032P07Rik, Cldn15, Amelx, Gab2, Trav7d-6, Ly86, C630050I24Rik, Dok3, Tnfsf15,
Spata32, Lpcat2b, Pom121l2, Them7, Fndc9, C330019F10Rik, G630064G18Rik, Unc93b1, Slc26a1, Gm5084, Or5i1, Kcnk16, BC005512, Serpinb3c, Ccl12, Ssxb1, Igkv3-12, C1ql4, Nron, Prss37, Gm1604a, Or10g3b, Treml6, Vmn2r123, Gm4736,
Ehf, Serpina11, Ifna1, LOC545198, Gstt4, Xkr8, Ighmbp2, Ntng1, Cd86, GM1354, Gm38416, Or51aa5, Tmem196, Nr3c2, Hhat, A430042E23Rik, Ppifos, 1700108N06Rik, 1700112J05Rik, 6430553K19Rik, Vmn2r26, Gm9054, C030005H24Rik, 2310069B03Rik, Otx2os1,
LOC637260, 4930521O11Rik, Zic4, 4933432G23Rik, Esrrg, Panx2, Cacna1b, Ighv1-72, 3110009F21Rik, Prr9, Glb1l, Acvrl1, Glb1l3, BC107364, Mug7-ps, Miox, 1700027A07Rik, A030003K21Rik, A730089K16Rik, Gm6611, GM8799, Kcnk15, Nxpe4, Trbv14, Asgr1,
Zfp973, Or5m5, Or4e5, Layn, Trim80, Speer4e1, Vmn1r193, Glra1, Fhl3, Srms, Prr5, Mug1, Adamts17, 6030446J10Rik, Or52n5, Gm5533, Foxd2os, Or4d11, Vmn2r4, Tbc1d32, EG665946, Or5p80, Clec2e, Ch25h, Muc20,
Cyp4a31, 4932431L22Rik, Azgp1, Dnah5, Or4b12, Kcnk7, Ighv1-80, Ssty1, 9430021M05Rik, Slc25a21, Airn, Gkn3, C77681, GM667, Cfap276, Gvin1, GM512, Krtap21-1, Prl8a2, Pakap, Acsm1, Or5p58, E330033J05Rik, Ly6g6c, Ribc2,
Cldn34c1, B930082K07Rik, Dclk1, Gata3os, Sp7, Tfpi2, Or51ai2, Fam50b, Or4c108, Or13a20, Or2z9, Prok2, Syngap1, Rtp3, Csf2rb, 4930558J18Rik, Vmn2r30, Serpina3f, Tnp2, Camk4, Ssxb3, C330004N01Rik, Gm5258, Prelid3a, 4930432N10Rik,
Ccdc33, 2200001K16Rik, A630014C17Rik, Hapln1, Smr3a, Catsperd, 4930532I03Rik, Bhmt, Cryba2, Vwde, Speer4b, Kcne3, Or5p60, Or9m1b, Brd8dc, Or8b37, Ankk1, C81436, 1700101G07RIK, Spock3, Or13a24, Armh1, Ptafr, Tspan15, Hrg,
Epas1, Gnat1, 9030417H13Rik, Gnao1, Cimip1, Tmem52, Or5b106, Agmo, Tfap2e, Sit1, Gm8613, Fcgr3, Dock10, GM1576, Sh2d6, Sult1a1, Cimap1a, Krtap6-1, Birc7, Or51ab3, Gabrg1, Bhlha15
